# propionic acidemia

Organism: Xenopus laevis
Source: Alliance of Genome Resources disease annotations
Evidence codes: IEA electronic annotation

An organic acidemia that involes a nonfunctional propionyl CoA carboxylase affecting conversion of amino acids and fats into sugar for energy.

Associated genes (3):
- pcca.L (propionyl-CoA carboxylase subunit alpha L homeolog): implicated via orthology, IEA based on PCCA (Hsa)
- pccb.S (propionyl-CoA carboxylase subunit beta S homeolog): implicated via orthology, IEA based on PCCB (Hsa)
- pccb.L (propionyl-CoA carboxylase subunit beta L homeolog): implicated via orthology, IEA based on PCCB (Hsa)

Identifier: DOID:14701
Synonyms: hyperglycinemia with ketoacidosis and leukopenia; ketotic glycinemia; ketotic glycinemias; ketotic hyperglycinemia; ketotic hyperglycinemias; ketotic II glycinemia
Parent terms: is a organic acidemia; is a amino acid metabolic disorder
